GO term: CD8-positive, alpha-beta T cell differentiation involved in immune response
Species: Macaca mulatta
Database: Gene Ontology annotations
Description: The process in which an antigenically naive CD8-positive, alpha-beta T cell acquires the specialized features of an effector, regulatory, or memory T cell as part of an immune response. Effector T cells include cells which provide T cell help or exhibit cytotoxicity towards other cells.
Identifier: GO:0002302
Parent terms: is a alpha-beta T cell activation involved in immune response; is a T cell differentiation involved in immune response; is a CD8-positive, alpha-beta T cell differentiation
Aspect: biological process
Evidence codes: IBA biological aspect of ancestor; IEA electronic annotation

Genes annotated directly (1):
- EOMES (eomesodermin): involved in, IBA; IEA
